GO term: acyltransferase activity, acyl groups converted into alkyl on transfer
Species: Arabidopsis thaliana
Database: Gene Ontology annotations
Description: Catalysis of the transfer of an acyl group from one compound (donor) to another (acceptor), with the acyl group being converted into alkyl on transfer.
Identifier: GO:0046912
Synonyms: acyltransferase, acyl groups converted into alkyl on transfer; transferase activity, transferring acyl groups, acyl groups converted into alkyl on transfer
Parent terms: is a acyltransferase activity
Child terms with annotated genes: 2-isopropylmalate synthase activity (4); ATP citrate synthase activity (5); hydroxymethylglutaryl-CoA synthase activity (1); malate synthase activity (1); methylthioalkylmalate synthase activity (2); citrate synthase activity (5)
Aspect: molecular function
Evidence codes: IEA electronic annotation

Genes annotated directly: enables, IEA (11):
ATCS, IMS1, CSY5, CSY2, MAML-4, MAM1, CSY1, ACLB-2, CSY3, IMS2, ACLB-1

Further genes annotated to more specific terms (5):
ACLA-1, ACLA-2, ACLA-3, HMGS, MLS
